# BAY-390

Organism: Homo sapiens
Source: Probes & Drugs

Targets (7):
- CACNA1H (calcium voltage-gated channel subunit alpha1 H): cellular pActivity 7.72
- ESR1 (estrogen receptor 1): biochemical pActivity 5.87
- HTR2A (5-hydroxytryptamine receptor 2A): biochemical pActivity 5.59
- PGR (progesterone receptor): biochemical pActivity 5.35
- SLC6A3 (solute carrier family 6 member 3): biochemical pActivity 5.9
- TRPA1 (transient receptor potential cation channel subfamily A member 1): inhibitor; biochemical pActivity 7.09; cellular pActivity 7.46
- TRPC5 (transient receptor potential cation channel subfamily C member 5): biochemical pActivity 5.25
